endoplasmic reticulum unfolded protein response
Danio rerio, Gene Ontology annotations

The series of molecular signals generated as a consequence of the presence of unfolded proteins in the endoplasmic reticulum (ER) or other ER-related stress; results in changes in the regulation of transcription and translation.

Identifier: GO:0030968
Synonyms: ER unfolded protein response; erUPR
Parent terms: is a response to endoplasmic reticulum stress; is a intracellular signal transduction; part of cellular response to unfolded protein
Child terms with annotated genes: IRE1-mediated unfolded protein response (1); PERK-mediated unfolded protein response (2)
Aspect: biological process
Evidence codes: IBA biological aspect of ancestor; IEA electronic annotation; IMP mutant phenotype; ISS sequence or structural similarity

Genes annotated directly (8):
- yod1 (YOD1 deubiquitinase): involved in, ISS; IBA
- wfs1b (Wolfram syndrome 1b (wolframin)): acts upstream of or within, IMP PMID:34650143
- asb11 (ankyrin repeat and SOCS box containing 11): involved in, ISS
- ern1 (endoplasmic reticulum to nucleus signaling 1): involved in, IEA
- ern2 (endoplasmic reticulum to nucleus signaling 2): involved in, IEA
- atf4a (activating transcription factor 4a): involved in, ISS
- wfs1a (Wolfram syndrome 1a (wolframin)): acts upstream of or within, IMP PMID:34650143 | involved in, IBA
- atf6 (activating transcription factor 6): acts upstream of or within, IMP PMID:21538441; IMP PMID:22917923 | involved in, IBA

Genes annotated directly: involved in, IBA (15):
- ero1a (endoplasmic reticulum oxidoreductase 1 alpha)
- derl3 (derlin 3)
- selenos (selenoprotein S)
- herpud1 (homocysteine inducible ER protein with ubiquitin like domain 1)
- edem3 (ER degradation enhancing alpha-mannosidase like protein 3)
- amfrb (autocrine motility factor receptor b)
- herpud2 (HERPUD family member 2)
- derl1 (derlin 1)
- ero1b (endoplasmic reticulum oxidoreductase 1 beta)
- edem2 (ER degradation enhancing alpha-mannosidase like protein 2)
- serp2 (stress-associated endoplasmic reticulum protein family member 2)
- tmtc4 (transmembrane O-mannosyltransferase targeting cadherins 4)
- tmbim4 (transmembrane BAX inhibitor motif containing 4)
- si:ch211-282j22.3 (si:ch211-282j22.3)
- parp6b (poly (ADP-ribose) polymerase family, member 6b)

Further genes annotated to more specific terms (1):
rpap2
